# Von Hippel-Lindau disease

Organism: Homo sapiens
Source: Orphanet rare diseases and associated genes

A familial cancer predisposition syndrome associated with a variety of malignant and benign neoplasms, most frequently retinal, cerebellar, and spinal hemangioblastoma, renal cell carcinoma (RCC), and pheochromocytoma/paraganglioma.

Associated genes (2):
- CCND1 (cyclin D1): modifying germline mutation, PMID:12097293
- VHL (von Hippel-Lindau tumor suppressor): disease-causing germline mutation(s)

Identifier: ORPHA:892
Parent terms: is a Malformation syndrome with hamartosis; is a Multiple polyglandular tumor; is a Genetic central nervous system and retinal vascular disease; is a Genetic cystic renal disease; is a Rare disease with glaucoma as a major feature; is a Inherited renal cancer-predisposing syndrome; is a Renal ciliopathy; is a Inherited nervous system cancer-predisposing syndrome; is a Rare central nervous system and retinal vascular disease; is a Adrenal/paraganglial tumor
